microRNA set: positive regulation of protein kinase activity
Species: Mus musculus
Database: miEAA, miRPathDB GO Biological process mature

microRNAs (4):
- mmu-miR-125b-2-3p
- mmu-miR-1948-3p
- mmu-miR-3078-5p
- mmu-miR-33-5p
